Organism: Candidozyma auris
Source: Gene Ontology annotations
Aspect: molecular function
Evidence codes: IEA electronic annotation

Genes annotated directly (1):
- B9J08_000092: enables, IEA

GO term: dynein light intermediate chain binding
Binding to a light intermediate chain of the dynein complex.
Identifier: GO:0051959
Parent terms: is a protein binding
